Organism: Saccharomyces cerevisiae S288C
Source: Alliance of Genome Resources disease annotations
Evidence codes: IEA electronic annotation

Associated genes (1):
- LCB1 (serine C-palmitoyltransferase LCB1): implicated via orthology, IEA based on SPTLC1 (Hsa)

Disease: juvenile amyotrophic lateral sclerosis type 27
An amyotrophic lateral sclerosis that is characterized by early childhood-onset lower extremity spasticity manifesting as toe walking and gait abnormalities, followed by progressive lower motor neuron-mediated weakness without sensory signs or symptoms and that has material basis in heterozygous mutation in the SPTLC1 gene on chromosome 9q22.
Identifier: DOID:0081381
Synonyms: ALS27; AMYOTROPHIC LATERAL SCLEROSIS 27, JUVENILE; amyotrophic lateral sclerosis type 27
Parent terms: is a autosomal dominant disease; is a Juvenile Amyotrophic Lateral Sclerosis
